Organism: Mus musculus
Source: Mouse Genome Informatics, Mammalian Phenotype annotations of single-gene genotypes

Genes whose perturbation gives this phenotype (3):
- Egr2 (early growth response 2): Egr2<tm1Pch>/Egr2<tm1Pch> PMID:8565822
- Flnb (filamin, beta): Flnb<tm1Vshn>/Flnb<tm1Vshn> PMID:17510210
- Lgi4 (leucine-rich repeat LGI family, member 4): Lgi4<clp>/Lgi4<clp> PMID:1652607

Phenotype: decreased diameter of radius
reduced width of the cross-sectional distance that extends from one lateral edge of the radius, through its center and to the opposite lateral edge
Identifier: MP:0008155
Synonyms: decreased outer diameter of radius; decreased periosteal diameter of radius; reduced diameter of radius; reduced outer diameter of radius; reduced periosteal diameter of radius; thin radius
Parent terms: is a abnormal radius morphology; is a decreased diameter of long bones
